# Neurodegenerative Diseases

Organism: Homo sapiens
Source: Harmonizome dataset CTD Gene-Disease Associations
Set type: disease
Association: gene-disease associations by manual literature curation
Measurement: association by literature curation

Genes (989):
IL6, GPX3, FTH1, SNCA, NGFR, FTL, SPTAN1, SIRT1, APPL1, NGF, GSTO1, PANK2, EPO, SEPTIN5, KYNU, HMOX1, TTC19, APP, CRYAB, SELENOP, MGST1, MAPT, INA, SOD2, VIM,
SERPINA1, IDO1, PDE8B, GIT2, AGPAT3, GSTM1, APOD, GSTM2, GSR, PKD2, GSTM5, GSTM4, GDNF, BCL2, BAX, CASP3, CAT, NOS2, JUN, CASP9, AKT1, GFAP, SOD1, DDIT3, MAPK3,
PTGS2, TNF, TP53, NFKBIA, GSK3B, MAPK1, IL1B, GCLC, HSPA5, EGR1, XBP1, BDNF, MAPK8, RELA, FOS, NFE2L2, DRD2, MMP9, BCL2L1, CCND1, NOS1, CREB1, CYCS, NFKB1, IFNG,
TH, ALB, CDKN1A, PARP1, ACHE, TGFB1, CCL2, IL2, PRKCD, VEGFA, GPX1, CASP8, MYC, SRC, CXCL8, ICAM1, FAS, ATF4, GCLM, BAD, TFRC, AIFM1, S100A6, ALDH1A1, NQO1,
IL10, MMP2, PCNA, HIF1A, DRD1, SPP1, CASP7, ALAD, ATF6, EDN1, JUNB, ACTB, ATF3, APOE, ERN1, CD44, CALR, EN1, UCP2, BNIP3, GRIN1, ACO2, INS, SLC11A2, ANXA2,
EGFR, ODC1, CCL5, TNFSF10, HSPB1, LEP, STAT3, CXCL2, MTOR, BID, TNFRSF1A, GOT1, BIRC5, BAK1, MAOA, GADD45A, IGF1, GAPDH, CTSB, PLAT, PON1, SP1, PPARA, PPARG, TJP1,
G6PC1, TIMP2, NOS3, CDC42, ARG1, XIAP, HSP90AA1, TIMP3, MAOB, CASP1, BBC3, SERPINE1, UBE2D2, APEX1, F2, FASN, GSTA4, TAC1, PLAA, PARK7, NR4A1, RASD1, LHB, TXN, EN2,
CCNE1, ADORA2A, MAPK9, ATF2, PINK1, PRKCA, CALCA, RPS3A, OPRM1, EIF2AK3, HSPA8, CNR1, AGT, CHAT, FN1, CD36, CCNB1, E2F1, COL1A1, CASP12, CLU, FGF2, GPT, HRAS, DDIT4,
CEBPB, YWHAB, FABP4, GLO1, SQSTM1, PDGFRB, CASP2, HSPA9, P4HA1, DUSP1, NDUFS3, CP, RGS2, FKBP1A, CDK4, PENK, VDAC1, S100B, IL1A, PRKN, CDH1, LPL, UCHL1, GSTA1, APAF1,
RET, GNAI2, MRPL12, RAC1, ANXA5, TPI1, DDC, KEAP1, PTGS1, BIRC3, SLC6A3, HSF1, EGF, RBBP9, MRPL20, CCNA2, ITGAM, GSTA5, GSTK1, ANXA1, NR3C1, FOXO1, RPL5, NPY, SLC2A1,
SEPTIN8, MRPL16, SEH1L, ME1, TRH, EIF4EBP1, MMP1, ZBTB11, CBX5, CDH2, ZFP36, G6PD, F3, INSR, CYP1A1, GRIN2B, IDI1, STAT1, TRIB3, TNNC1, XDH, GSTM3, HMGCS2, FASLG, CTSL,
PTPN1, BMP4, TF, CD14, PSEN1, ELK1, UBB, PRDX2, PPARGC1A, ADIPOQ, MMP3, MRE11, PDGFA, SLC22A2, PECAM1, PCK2, ARC, RAD50, HERPUD1, CXCL1, ADNP, TFB1M, COL1A2, SOX9, TNFRSF10B,
CXCL12, RPL12, HSPA1A, CBS, IVNS1ABP, PPP1R1B, EZR, CXCL10, CASP6, GSTT2, ITGB1, TROAP, PTK2, THBS1, ADM, EIF2B4, LTF, CDKN1B, MRPL11, PSMC4, COQ8A, GRB2, CCL3, DCN, GAP43,
MAP3K5, DPP4, GSTP1, PRKAA2, GSTA2, OPA1, SEC62, TXNRD1, PHB1, DNMT1, RRM2, TFR2, VCAM1, CKS1B, BACE1, IL12B, NEFL, OPRK1, ENC1, MKI67, CYP2E1, CYP3A5, PPP1R15A, RPL32, BRCA1,
HMGB2, GAD1, RBBP5, VDR, SIRT2, GLUD1, NDRG1, APOA1, GDF15, H2AX, OCLN, PLOD2, RPL10A, RRAGA, MRPS2, NUPR1, MSMO1, NOP14, ABCC1, FKBP1B, PRKCI, MDH1, SHC1, CDK1, CCND2,
POMC, EIF2S1, CYP1B1, ASB1, SAP30L, KRAS, IGFBP1, SDC2, PHLDA1, CHEK1, SREBF1, APOM, DHODH, TSC22D1, YWHAZ, HMGB1, MMP14, F2R, CERK, SRPX2, OPRD1, SLC6A2, ARRB1, UGP2, P2RX4,
CACNA1A, EI24, CAV1, FOSB, FKBP5, NES, VGF, DFFB, LCAT, STAR, MDM2, CTSD, TIMP1, COL18A1, ACP5, EIF5, WBP4, SENP6, TIMM8A, UQCRC2, BAZ1A, MPO, CFL1, ALDH2, GPAM,
PYCARD, TRPM6, MRPL4, RAB24, NDUFB4, NDUFS1, RBBP6, STIP1, CDK6, TFAM, HSBP1, BAG5, SAC3D1, GOLT1B, GEMIN7, PYGO2, CYP1A2, FGF10, ATF1, RFC5, KLF5, SPHK1, BDKRB2, LDHA, C1S,
CD9, LRRK2, HAX1, CUL5, SOBP, CACNA1C, MT1A, ALOX5, ACAA2, SLC18A2, PRKCB, RAD51, IGFBP3, ATP7B, KDR, HSPD1, SMAD3, GPX2, PEX3, HAVCR1, FAH, PAK1, VKORC1, HMGCR, CYBA,
EPOR, NFIL3, CALM1, TNK2, CDK2, TGFA, EIF2AK2, CAMK4, RB1, NAIP, H2AZ2, RPRM, COPE, TMF1, RNF145, SORT1, MAP2K6, CIP2A, MT3, ACSL1, FSHB, PPL, PLSCR1, MAP2K1, IDS,
IFT88, ANGPTL4, ADK, TCF19, TXNIP, MAP1B, CDKN2A, CCNB2, TNFAIP6, CCN2, LAMP2, NR2F1, CHST1, PDCD2, ERCC3, ATP5ME, CKAP2, FBLN1, IRAK1, UNG, CHEK2, DNPH1, IL5, GHR, THRSP,
ACLY, CALB1, TFDP1, ANLN, IGF2R, AKAP9, SMAD1, SNAI2, ABCC3, GRM5, DFFA, TRPC6, PSMA2, MCAM, UROS, BRF1, TXLNA, SUCLA2, ATP5F1C, VTI1B, PLCD1, TCF7, HDAC1, HNF4A, NEFH,
PPARGC1B, BTG1, PSMC5, FLRT2, ADAM17, PTPN21, GALNT10, OGDH, ATR, PCK1, IKBKB, BCHE, TEK, CDC6, LMAN2, FBXW2, CHRNB1, UROD, ACAD9, FMO3, LIPE, ITGA2, CD47, IFRD1, CTNNB1,
ITIH2, NAMPT, CDC27, SYT1, DHCR7, MGMT, TXN2, MRPS7, CEP128, GRIN2A, GSS, SLC40A1, TUFM, AMD1, MAP2K7, CEBPG, SCP2, RBL1, CHRM1, ATM, UGT1A6, EEF2, PGAM1, COX4I1, APEH,
PMVK, ADIPOR2, ZNF148, EMC3, SPATS1, KDM7A, PIGF, IGF1R, PRLR, ITGB2, GCH1, ZNF616, HINT1, PLEC, CASP4, YY1, TK1, PNPLA8, SLK, FHL2, S100A13, PDIA3, AHR, CTH, GRK3,
PAK2, ANGPTL2, FLOT1, TDG, AQP4, KLHL27, SSBP4, DHX30, SLC39A9, ELAC2, DENND2C, NUDCD2, FOXO3, PTX3, CALB2, TGIF1, PSEN2, ATXN3, MBD1, CHGA, SLC2A2, DHFR, ITGA5, RACGAP1, ACTA2,
ACBD3, NSF, GALE, ANXA7, PLA2G12A, FTCD, ATP5F1A, GADD45G, LOX, DHX36, IGFBP5, MYO9A, ARMC10, TUT7, IL4, PRNP, SFPQ, PRDX3, KPNA2, FAM3A, UBE2D3, KCNJ11, GLB1, KDM3A, EHMT2,
RRS1, PPM1B, PON2, JUND, SNAI1, NPR1, CXCR3, CNTF, DAXX, RPS6KA2, RHOQ, PRL, ATP5F1E, B4GALT2, FZD4, CCNF, SLC12A2, UBAC1, SLFN5, ACTG1, NEFM, UBC, LITAF, VWF, NEDD9,
NFE2L1, LRRFIP1, MMD, ALDH9A1, GAB1, ABCC2, RAF1, HSPB8, EIF2A, CACNA1B, ATP2A2, HSPH1, MRPL24, SCAPER, CLCC1, RCBTB1, PNOC, CCS, CCPG1, RPS7, GAL, PLA2G4A, CHRNA4, CDC25C, NTS,
SLC19A1, SMAD7, GRIA1, RPS3, ENG, DNM1L, CD4, RPL10, AK3, S100A8, STMN1, CA2, CENPF, APC, RAN, FADS1, CSF2, TNFRSF11B, CRYZL1, CACNB4, TSPAN3, SPEN, MAPK14, EPS8, ADAMTS1,
HBA1, NFKBIB, ST3GAL1, NET1, MMP7, GPRC5A, AKT2, PDIA6, DLG1, CACNA2D1, ESR1, SCARB2, SOX18, GCNT2, GSTA3, CD68, TMPO, MYOM1, RAD1, CYBB, TMED4, DR1, OTULINL, POLI, CHUK,
SLC20A1, IRAK2, ETFB, HSD17B6, CDCA7, APOB, AKR1A1, GADD45B, TLR2, GALR3, TREX1, BCL10, HNMT, TTC3, LSM6, ANGPTL6, SLC6A11, PBDC1, API5, HNRNPM, NDUFB5, ACO1, KIT, TRIM38, RAB21,
PRRG4, PKN2, ATP5PB, NMNAT1, CHDH, GMPPA, BIRC2, PRDX1, ASNS, TGFBR1, CLDN1, KCNJ8, TAGLN2, NT5DC2, APLN, GRN, IL6ST, SERPINH1, EEF1A1, IRS1, ABI2, SYT4, HDAC7, RPL26, KDM5A,
PDLIM1, NIN, LAD1, CHD1, NME2, ILK, IGF2BP2, SNAP23, RAMP2, PRODH, COMMD3, BOK, BUB1, CAMK2A, TOP2A, PRKAA1, MYD88, CX3CL1, PDK1, NPM1, LAMC1, CNN3, SLCO2A1, TES, WSB1,
TP53INP1, JAK1, ARL1, BRCA2, HPCA, SRP9, TNXB, CCNL2, PES1, TGIF2, ADSL, ACYP1, TRIM14, HSPBAP1, CDK5RAP2, SAXO6, CCDC88A, TRIM13, PRKACA, EGLN1, FAM222B, TXNDC15, WDR73, SPDL1, EDRF1,
IRF9, CCT2, COL3A1, ATP5F1B, GJA1, PIM1, PIK3CA, TDO2, ATP8B1, ROCK2, PNRC1, RAB3A, PBXIP1, WDR6, NDUFB3, PGP, HNRNPH3, NTN4, GRM1, PSMC2, PAFAH1B1, SMC2, DYNLL1, IER5, KIF15,
SERPINB2, TSPO, UGT2B7, ANXA3, TUBA4A, PTGIS, SLC66A3, TOR1A, ATP6V0E2, MTA1, NAGK, TMTC4, ATP1A1, CYP27A1, PYM1, SHTN1, GDAP1L1, RHBDL3, ZMYM1, MVB12A, CSNK1A1, TRAF2, NCAPH, DIABLO, IGFBP2,
PLK2, MMP13, NR1I2, EPAS1, EZH1, ARF3, HIPK1, APLP1, RBBP4, NPR3, RYBP, CD46, GTPBP4, PRODH2, SCAF11, DLD, PI4K2B, TNS1, PSMA1, ENO1, NTRK2, CKB, BARD1, NINJ1, GNB1,
SPAG5, LIF, NOLC1, BECN1, TRADD, KLF4, PKD1, RNASE1, GFOD1, TMBIM1, TOMM70, BMP2K, ATP6V1C1, EHD2, EPC1, RRAGC, ABCB1, PRIM1, POLA1, MYH10, CD63, TBC1D9B, HMGCS1, LEPR, ELP3,
INO80E, DRD3, ZNF22, SUSD1, CYB5R4, YIF1B, UBE2I, PAM, SLC6A9, PEBP1, ID2, KRT5, PSRC1, NAT1

Link: http://ctdbase.org/detail.go?type=disease&acc=MESH:D019636
